# CNOT7

Organism: Homo sapiens
Source: miEAA, NPInter mature

microRNAs (50):
- hsa-miR-552-3p
- hsa-miR-20b-3p
- hsa-miR-548f-3p
- hsa-miR-301b-3p
- hsa-miR-454-3p
- hsa-miR-198
- hsa-miR-3666
- hsa-miR-7-1-3p
- hsa-miR-20a-3p
- hsa-miR-519a-3p
- hsa-miR-301a-3p
- hsa-miR-130b-3p
- hsa-miR-4251
- hsa-miR-34a-3p
- hsa-miR-382-5p
- hsa-miR-449a
- hsa-miR-34b-3p
- hsa-miR-34c-3p
- hsa-miR-19b-1-5p
- hsa-miR-590-3p
- hsa-miR-130a-3p
- hsa-miR-449c-3p
- hsa-miR-1323
- hsa-miR-519c-3p
- hsa-miR-7-2-3p
- hsa-miR-371a-3p
- hsa-miR-1976
- hsa-miR-3202
- hsa-miR-519d-3p
- hsa-miR-3161
- hsa-miR-4295
- hsa-miR-495-3p
- hsa-miR-449b-3p
- hsa-miR-548e-3p
- hsa-miR-105-3p
- hsa-miR-19a-3p
- hsa-miR-526b-3p
- hsa-miR-17-3p
- hsa-miR-93-3p
- hsa-miR-106b-3p
- hsa-miR-4282
- hsa-miR-548a-3p
- hsa-miR-506-3p
- hsa-miR-657
- hsa-miR-519b-3p
- hsa-miR-1298-5p
- hsa-miR-124-3p
- hsa-miR-106a-3p
- hsa-miR-548o-3p
- hsa-miR-1827
